interleukin-1 receptor binding
Xenopus laevis, Gene Ontology annotations

Binding to an interleukin-1 receptor.

Identifier: GO:0005149
Parent terms: is a cytokine receptor binding; is a growth factor receptor binding
Aspect: molecular function
Evidence codes: IEA electronic annotation

Genes annotated directly (1):
- il1b.S (interleukin 1 beta S homeolog): enables, IEA
